# alpha-1,4-glucosidase activity

Organism: Rattus norvegicus
Source: Gene Ontology annotations
Aspect: molecular function
Evidence codes: IBA biological aspect of ancestor; IDA direct assay; IEA electronic annotation; IMP mutant phenotype; ISO sequence orthology; ISS sequence or structural similarity

Catalysis of the hydrolysis of terminal, non-reducing alpha-(1->4)-linked alpha-D-glucose residues with release of alpha-D-glucose.

Genes annotated directly (4):
- Si (sucrase-isomaltase): enables, IBA; ISO
- Mgam (maltase-glucoamylase): enables, ISO
- Ganc (glucosidase, alpha; neutral C): enables, IBA; ISO
- Gaa (alpha glucosidase): enables, IMP PMID:2193931; IDA PMID:8702598; IDA PMID:8710802; IEA; 3 more

Identifier: GO:0004558
Parent terms: is a alpha-glucosidase activity
